Organism: Homo sapiens
Source: Probes & Drugs

Targets (53):
- PRKAA1 (protein kinase AMP-activated catalytic subunit alpha 1): biochemical pActivity 5.52
- FRK (fyn related Src family tyrosine kinase): biochemical pActivity 6.13
- LYN (LYN proto-oncogene, Src family tyrosine kinase): biochemical pActivity 7.01
- FYN (FYN proto-oncogene, Src family tyrosine kinase): biochemical pActivity 6.73
- HCK (HCK proto-oncogene, Src family tyrosine kinase): biochemical pActivity 6.05
- FER (FER tyrosine kinase): biochemical pActivity 6.42
- ULK3 (unc-51 like kinase 3): biochemical pActivity 6.21
- CDK16 (cyclin dependent kinase 16): biochemical pActivity 5.96
- AURKC (aurora kinase C): biochemical pActivity 7.82
- ABL2 (ABL proto-oncogene 2, non-receptor tyrosine kinase): biochemical pActivity 5.83
- PLK4 (polo like kinase 4): biochemical pActivity 6.48
- LCK (LCK proto-oncogene, Src family tyrosine kinase): biochemical pActivity 6.94
- AURKA (aurora kinase A): biochemical pActivity 7.6
- TBK1 (TANK binding kinase 1): biochemical pActivity 6.12
- MAP2K1 (mitogen-activated protein kinase kinase 1): biochemical pActivity 7.6
- RET (ret proto-oncogene): biochemical pActivity 6.64
- MAP2K5 (mitogen-activated protein kinase kinase 5): biochemical pActivity 6.75
- SLK (STE20 like kinase): biochemical pActivity 5.83
- STK4 (serine/threonine kinase 4): biochemical pActivity 5.9
- LATS1 (large tumor suppressor kinase 1): biochemical pActivity 6.2
- MELK (maternal embryonic leucine zipper kinase): biochemical pActivity 6.04
- DDR2 (discoidin domain receptor tyrosine kinase 2): biochemical pActivity 5.93
- MAP4K1 (mitogen-activated protein kinase kinase kinase kinase 1): biochemical pActivity 6.06
- AURKB-B: biochemical pActivity 8.52
- CDK3 (cyclin dependent kinase 3): biochemical pActivity 6.05
- FGFR1 (fibroblast growth factor receptor 1): biochemical pActivity 5.6
- CDKL5 (cyclin dependent kinase like 5): biochemical pActivity 7.7
- PRKAG2 (protein kinase AMP-activated non-catalytic subunit gamma 2): biochemical pActivity 5.56
- STK3 (serine/threonine kinase 3): biochemical pActivity 5.3
- RPS6KA3 (ribosomal protein S6 kinase A3): biochemical pActivity 6.13
- DDR1 (discoidin domain receptor tyrosine kinase 1): biochemical pActivity 6.33
- TNK2 (tyrosine kinase non receptor 2): biochemical pActivity 5.81
- AURKA-A: biochemical pActivity 7.6
- MDN1 (midasin AAA ATPase 1): biochemical pActivity 5.88
- IKBKE (inhibitor of nuclear factor kappa B kinase subunit epsilon): biochemical pActivity 6.39
- CDC7 (cell division cycle 7): biochemical pActivity 5.4
- FLT3 (fms related receptor tyrosine kinase 3): biochemical pActivity 6.83
- CDK6 (cyclin dependent kinase 6): biochemical pActivity 5.53
- RPS6KA1 (ribosomal protein S6 kinase A1): biochemical pActivity 6.1
- SRC (SRC proto-oncogene, non-receptor tyrosine kinase): biochemical pActivity 6.31
- ABL1 (ABL proto-oncogene 1, non-receptor tyrosine kinase): biochemical pActivity 5.8
- PDGFRB (platelet derived growth factor receptor beta): biochemical pActivity 5.96
- MAP4K5 (mitogen-activated protein kinase kinase kinase kinase 5): biochemical pActivity 5.87
- AURKB (aurora kinase B): biochemical pActivity 8.52
- FECH (ferrochelatase): biochemical pActivity 5.46
- BTK (Bruton tyrosine kinase): biochemical pActivity 6.23
- YES1 (YES proto-oncogene 1, Src family tyrosine kinase): biochemical pActivity 7.03
- SIK2 (salt inducible kinase 2): biochemical pActivity 5.45
- MAPKAPK5 (MAPK activated protein kinase 5): biochemical pActivity 5.95
- MAP2K2 (mitogen-activated protein kinase kinase 2): biochemical pActivity 8.4
- TEC (tec protein tyrosine kinase): biochemical pActivity 6.05
- STK10 (serine/threonine kinase 10): biochemical pActivity 6.87
- RPS6KA4 (ribosomal protein S6 kinase A4): biochemical pActivity 5.84

Compound: BI-847325
